GO term: regulation of tRNA stability
Species: Drosophila melanogaster
Database: Gene Ontology annotations
Description: Any process that modulates the propensity of transfer RNA (tRNA) molecules to degradation. Includes processes that both stabilize and destabilize tRNAs.
Identifier: GO:0036415
Parent terms: is a regulation of RNA stability; is a regulation of tRNA catabolic process
Child terms with annotated genes: tRNA stabilization (2)
Aspect: biological process
Evidence codes: IMP mutant phenotype

Genes annotated directly (1):
- Mt2 (Methyltransferase 2): involved in, IMP PMID:29444437

Further genes annotated to more specific terms (1):
- MTPAP (mitochondrial poly(A) polymerase)
